tubulin-tyrosine ligase activity
Saccharomyces cerevisiae S288C, Gene Ontology annotations

Catalysis of the reaction: ATP + detyrosinated alpha-tubulin + L-tyrosine = alpha-tubulin + ADP + phosphate.

Identifier: GO:0004835
Synonyms: tubulinyl-tyrosine ligase activity
Parent terms: is a acid-amino acid ligase activity; is a catalytic activity, acting on a protein
Aspect: molecular function
Evidence codes: IEA electronic annotation

Genes annotated directly (1):
- PBY1 (putative tubulin tyrosine ligase): enables, IEA
